# Syndromic congenital sodium diarrhea

Organism: Homo sapiens
Source: Orphanet rare diseases and associated genes

A rare, genetic, syndromic intestinal disorder, characterized by congenital onset of severe watery diarrhea containing high concentrations of sodium, hyponatremia and metabolic acidosis, and generally, uni- or bilateral choanal atresia, and corneal erosions. Additional congenital malformations may include intestinal atresia, and hexadactyly.

Associated genes (1):
- SPINT2 (serine peptidase inhibitor, Kunitz type 2): disease-causing germline mutation(s) (loss of function), PMID:26358773 PMID:19185281

Identifier: ORPHA:563708
Parent terms: is a Intractable diarrhea of infancy; is a Congenital intestinal transport defect; is a Genetic intractable diarrhea of infancy
